GO term: renal water homeostasis
Species: Bos taurus
Database: Gene Ontology annotations
Description: Renal process involved in the maintenance of an internal steady state of water in the body.
Identifier: GO:0003091
Synonyms: water homeostasis by the renal system
Parent terms: is a renal system process; is a multicellular organismal-level water homeostasis
Child terms with annotated genes: renal water transport (5)
Aspect: biological process
Evidence codes: IEA electronic annotation

Genes annotated directly (2):
- WFS1 (wolframin ER transmembrane glycoprotein): involved in, IEA
- AQP2 (aquaporin 2): involved in, IEA

Further genes annotated to more specific terms (5):
- A0AAF6YHR7
- AQP1 (aquaporin 1)
- AVPR2 (arginine vasopressin receptor 2)
- HAS2 (hyaluronan synthase 2)
- HYAL2 (hyaluronidase 2)
